Organism: Homo sapiens
Source: ChEA3 tissue library, pancreas
Content: genes co-expressed with the factor in samples of this tissue

Co-expressed genes (300):
ANKS3, ZNF785, CIAO3, TSLIG3C, GATD1, CCDC142, DNASE1, APBA3, RABEP2, MRI1, KCNK6, RP11-252A24.2, RDH13, CROCCP3, GGA1, PROSER3, STAG3L3, SLC27A1, CLN3, ZNF526, STAG3L2, RILPL1, CCDC57, PNKP, E4F1,
ZNF517, ANKMY1, SPDYE3, BRF1, SCAND2P, FBXL18, RRN3P3, ZNF707, SLC12A9, RGS12, ZNF205, TMEM120B, NEK8, SPDYE10, ING5, CC2D1A, COQ4, IDUA, POLR2J2, WASH6P, MTG2, ELMOD3, BRAT1, CROCCP2, PCSK7,
NEIL1, CAPN10, SZT2, UBALD1, GABPB2, HINFP, ZNF276, C1orf159, POLM, UNKL, PHKG2, TLCD2, RHOT2, INTS11, D2HGDH, CASP16P, DDX51, POLR2J3, KLHDC4, OPA3, ZFTRAF1, RP3-449O17.1, SIRT7, ABCB9, TRIM56,
MROH1, TRAPPC12, ATAD3B, FBXL8, AP000347.2, DHX34, ZNF169, ZNF587, TRIM11, ENOSF1, SPSB3, ABCC10, TRIM41, AP5Z1, AC145212.2, CLK3, SH2B1, TRPV1, TRMT1, BORCS8, EGFL8, NSUN5P1, NRDE2, ASPSCR1, PIDD1,
CACTIN, MIGA2, CARD14, FAAP100, TRPM4, KMT2B, LIME1, GLI4, USHBP1, RAB40C, CCDC157, ABHD17A, TMEM44, SLC38A7, DGKQ, DGLUCY, WDR13, PHYKPL, VPS9D1, WDR97, NFATC2IP, TCF25, NUTM2G, IRF3, SLC35E3,
CYB561A3, HDAC10, ZBTB48, CHST12, ANKRD13D, MZF1, RNF207, DIS3L2, AC141586.5, KIFC2, STK11, TBC1D17, GSDMD, EME2, LCAT, CFLAR, STK25, SH2D3A, JRK, CROCC, PLEKHM1P1, LMF1, ACSF3, ZNF444, FCSK,
SLC26A6, YJU2B, RABL2A, MAP2K7, C19orf25, LRRC56, WDR90, PACS2, EML3, CEP89, TECPR1, CCDC200, CLUHP3, EHMT1, OGFR, NAGPA, NUBP2, SLC26A8, RRP7BP, KMT5C, TMC4, PICK1, ZNF713, DENND6B, HGS,
ZBTB7A, PRSS27, DGAT1, ZNF814, ACBD4, FLYWCH1, PPP1R12C, RP11-229P13.2, DECR2, C3orf62, MNT, MORN1, MSH5, PIGQ, FASTK, TMEM266, SPATA20, HERC2P9, SLX1A, GAK, HAGHL, C5AR2, ZNF440, SCART1, ASB6,
LZTS2, ELMO3, SPDYE16, ARFGAP1, MROH7, SLC8B1, CICP27, MAVS, MIB2, PRR5, ADCK5, OGG1, NADSYN1, CCDC144BP, HSH2D, PABIR3, BDH1, TMEM259, ZGPAT, MYL5, RABL6, CLASRP, SPPL2B, MYO18A, TIPE1,
RAD51D, CHFR, TRADD, ZNF70, NRIP2, AL354822.1, SYTL1, AC156455.2, ASL, CRACR2B, AFG3L1P, ORAI2, DUSP18, FAM86DP, DCAF15, WASH2P, AC007000.10, BTBD19, SYMPK, LRRC14, ALDH16A1, AMDHD2, GTF2IRD2, TRMU, SRGAP1,
NRBP2, UCKL1, TSC2, CLCN2, STAG3L1, TEN1-CDK3, MICALL2, TAFAZZIN, DUS1L, GTF2IRD1, CICP14, SMYD4, FAM3A, SPN, ZACN, CDK10, LPIN3, MAN2C1, QTRT1, SPRN, ZBTB8A, TRMT2A, ARHGEF1, PLEKHH3, ANKRD11,
ZNF665, TEPSIN, SMG9, VPS28, NPEPL1, TRIM73, ZNF233, FZR1, EEF2K, MIIP, ZNF213, ANAPC2, FBXL6, PRMT7, CENPT, CYBC1, COQ8B, MUM1, RP11-974F13.5, PPP1R16A, FAM156B, POLL, FAM227A, ARFRP1, ARRDC1

Transcription factor: ZNF500 (zinc finger protein 500)
